Organism: Mus musculus
Source: Enrichr library MGI Mammalian Phenotype Level 4 2024
Set type: genes associated with a phenotype
Resource: http://www.informatics.jax.org/

Genes (116):
Trp53bp1, Lhcgr, Dagla, Recql4, Snai2, Slc30a4, Rap1gds1, Lig4, Dnase2a, Msi2, Notch3, Slc19a1, Kcnn4, Cacnb4, Tmem248, Stx7, Ecscr, Rag1, Ccnd3, Cd247, MORC2, Col4a2, Lat, Ptpn6, Slc29a3,
Ikbkg, Eya2, Crip3, Ncor1, Angpt2, Crx, Gdap1, Spi1, Foxn1, Inpp5d, Spop, Fus, Lcp2, Snd1, Rhbdf1, Mdc1, Gabpa, Col10a1, Nfil3, Cux1, Ubd, Fbxw20, Lrrc8a, Cdk6, Ctc1,
Arhgap5, Brd2, Xrcc6, Lmna, Lrfn2, Map3k14, Dip2c, Xrcc5, Ripply3, Il2rg, Snrnp40, Cd3e, Trp53, Jmjd6, Bad, Hells, TP53BP2, Bcl6, Tacc3, Fgf10, Rpl27a, Rsad1, Il7, Mir205hg, Kat6a,
Setd5, Lyn, Aadac, GULOP, Zeb1, Atm, Bcl11a, Araf, Bcl2, Hoxb9, Sp3, Pwwp3a, Top2a, Aif1l, Ccnb2, Socs1, Chd7, Kmt2e, Fbrsl1, Dnmt3b, Ppm1d, Tbx1, Cyp1a1, Satb1, Foxp3,
Il7r, Dck, Tmem74, Gfi1, Prkdc, Jak3, Phf20, Fads2, Pcsk5, Runx1, Htra2, Enpp1, Pglyrp4, Jak1, Upf3b, Pole3

Set: Small Thymus MP:0000706
